# subtelomeric heterochromatin formation

Organism: Gallus gallus
Source: Gene Ontology annotations
Aspect: biological process
Evidence codes: IBA biological aspect of ancestor; IEA electronic annotation

The compaction of chromatin into heterochromatin at the subtelomeric region.

Genes annotated directly (2):
- DOT1L (DOT1 like histone lysine methyltransferase): involved in, IBA
- SIRT1 (sirtuin 1): involved in, IBA

Genes annotated directly: involved in, IEA (4):
- ATRX (ATRX, chromatin remodeler)
- A0A8V0XAB0
- RIF1 (replication timing regulatory factor 1)
- HAT1 (histone acetyltransferase 1)

Identifier: GO:0031509
Synonyms: chromatin silencing at telomere; heterochromatic silencing at telomere; subtelomeric heterochromatin assembly; subtelomeric silencing; telomere chromatin silencing; Telomere Position Effect
Parent terms: is a constitutive heterochromatin formation
